Organism: Saccharomyces cerevisiae S288C
Source: Alliance of Genome Resources disease annotations
Evidence codes: IEA electronic annotation

Associated genes (5):
- VPS70 (putative zinc metalloprotease): implicated via orthology, IEA based on TFRC (Hsa)
- BDF2 (Bdf2p): implicated via orthology, IEA based on BRD2 (Hsa)
- TRE2 (putative zinc metalloprotease): implicated via orthology, IEA based on TFRC (Hsa)
- BDF1 (chromatin-binding protein BDF1): implicated via orthology, IEA based on BRD2 (Hsa)
- ADP1 (putative ATP-dependent permease ADP1): implicated via orthology, IEA based on ABCG2 (Hsa)

Further genes annotated to more specific terms (35):
- BAS1 (Bas1p)
- BIG1 (Big1p)
- CBF5 (pseudouridine synthase CBF5)
- CDC21 (thymidylate synthase)
- CTS2 (putative chitinase)
- DIS3 (exosome catalytic subunit DIS3)
- DNL4 (DNA ligase (ATP) DNL4)
- EMI2 (putative glucokinase)
- EST2 (telomerase reverse transcriptase)
- FRE7 (putative ferric-chelate reductase)
- GCY1 (glycerol 2-dehydrogenase (NADP(+)) GCY1)
- GLK1 (glucokinase)
- GRE3 (trifunctional aldehyde reductase/xylose reductase/glucose 1-dehydrogenase (NADP(+)))
- GTR2 (Gtr2p)
- GTT2 (glutathione transferase GTT2)
- HXK1 (hexokinase 1)
- HXK2 (hexokinase 2)
- MET12 (methylenetetrahydrofolate reductase (NAD(P)H) MET12)
- MET13 (methylenetetrahydrofolate reductase (NAD(P)H) MET13)
- MHT1 (S-adenosylmethionine-homocysteine S-methyltransferase MHT1)
- MRL1 (Mrl1p)
- MSN5 (karyopherin MSN5)
- NGK1 (hexokinase)
- NUP2 (nucleoporin NUP2)
- RAD10 (DNA repair protein RAD10)
- RAD3 (TFIIH/NER complex ATP-dependent 5'-3' DNA helicase subunit RAD3)
- RAD57 (putative DNA-dependent ATPase RAD57)
- RRP4 (exosome non-catalytic core subunit RRP4)
- SOD2 (superoxide dismutase SOD2)
- TSC10 (3-dehydrosphinganine reductase)
- VMA2 (H(+)-transporting V1 sector ATPase subunit B)
- VMA21 (Vma21p)
- YJR096W (aldo-keto reductase superfamily protein)
- YKU80 (ATP-dependent DNA helicase YKU80)
- YPR1 (trifunctional aldehyde reductase/carbonyl reductase (NADPH)/glucose 1-dehydrogenase (NADP(+)) YPR1)

Disease: B-cell lymphoma
A non-Hodgkin lymphoma that has material basis in B cells.
Identifier: DOID:707
Synonyms: B-cell lymphocytic neoplasm; B-cell lymphomas; B-Cell Non-Hodgkin Lymphoma, Somatic; B-cell non-Hodgkins lymphoma
Parent terms: is a non-Hodgkin lymphoma; is a leukocyte disease
Child terms with annotated genes: follicular lymphoma (5); B-lymphoblastic leukemia/lymphoma (11); large B-cell lymphoma (3); mature B-cell neoplasm (27)
